Organism: Homo sapiens
Source: Gene Ontology annotations
Aspect: molecular function
Evidence codes: IEA electronic annotation; TAS traceable author statement

Genes annotated directly (2):
- NTHL1 (nth like DNA glycosylase 1): enables, TAS
- OGG1 (8-oxoguanine DNA glycosylase): enables, TAS PMID:9190902; TAS; IEA

Further genes annotated to more specific terms (1):
MUTYH

GO term: oxidized purine nucleobase lesion DNA N-glycosylase activity
Catalysis of the removal of oxidized purine bases by cleaving the N-C1' glycosidic bond between the oxidized purine and the deoxyribose sugar. The reaction involves the formation of a covalent enzyme-substrate intermediate. Release of the enzyme and free base by a beta-elimination or a beta, gamma-elimination mechanism results in the cleavage of the DNA backbone 3' of the apurinic (AP) site.
Identifier: GO:0008534
Synonyms: oxidized purine base lesion DNA N-glycosylase activity
Parent terms: is a oxidized base lesion DNA N-glycosylase activity
Child terms with annotated genes: 8-oxo-7,8-dihydroguanine DNA N-glycosylase activity (2)
